Organism: Mus musculus
Source: miEAA, miRPathDB WikiPathways mature

microRNAs (1):
- mmu-miR-143-3p

microRNA set: NLR Proteins
